GO term: C-5 sterol desaturase activity
Species: Rattus norvegicus
Database: Gene Ontology annotations
Description: Catalysis of the reaction: 5,7,24(28)-ergostatrienol + O2 + NADPH = 5,7,22,24(28)-ergostatetraenol + 2 H2O + NADP+.
Identifier: GO:0000248
Synonyms: sterol-C5-desaturase activity
Parent terms: is a sterol desaturase activity
Aspect: molecular function
Evidence codes: IBA biological aspect of ancestor; IDA direct assay; ISO sequence orthology

Genes annotated directly (1):
- Sc5d (sterol-C5-desaturase): enables, IDA PMID:7961720; IBA; ISO
